Organism: Canis lupus familiaris
Source: Gene Ontology annotations
Aspect: biological process
Evidence codes: IBA biological aspect of ancestor; IEA electronic annotation; ISS sequence or structural similarity

Genes annotated directly (1):
- LOC100683471: involved in, IEA; IBA

Genes annotated directly: involved in, IEA (19):
SLC7A8, SLC6A15, SLC38A2, SLC6A13, SLC6A5, SLCO5A1, SLC6A19, SLC7A2, SLC6A9, SLC6A17, SLC6A20, SLC7A1, SLC7A5, SLC6A7, SLC6A8, SLC6A14, SLC3A2, SLC7A11, SLC6A2

Genes annotated directly: involved in, IBA; IEA (25):
- A0A8I3NVZ4
- A0A8I3P4N5
- A0A8I3S0H9
- CLN3 (CLN3 lysosomal/endosomal transmembrane protein, battenin)
- LOC100686261
- LOC100686518
- LOC100687078
- LOC100856702 (orphan sodium- and chloride-dependent neurotransmitter transporter NTT5-like)
- LOC119866314
- LOC119866315
- LOC119866316
- LOC119866415
- LOC476416 (orphan sodium- and chloride-dependent neurotransmitter transporter NTT5-like)
- LOC486765
- SLC3A1 (solute carrier family 3 member 1)
- SLC6A1 (solute carrier family 6 member 1)
- SLC6A11 (solute carrier family 6 member 11)
- SLC6A12 (solute carrier family 6 member 12)
- SLC6A16 (solute carrier family 6 member 16)
- SLC6A18 (solute carrier family 6 member 18)
- SLC6A3 (solute carrier family 6 member 3)
- SLC6A4 (solute carrier family 6 member 4)
- SLC6A6 (solute carrier family 6 member 6)
- SLC7A14 (solute carrier family 7 member 14)
- SLC7A4 (solute carrier family 7 member 4)

Shown not to apply (1):
- PDPN (podoplanin): involved in, ISS

Further genes annotated to more specific terms (65):
A0A8I3NC10, A0A8I3P3R2, ACE2, CTNS, GJA1, LLGL2, LOC482987, LRRC8A, LRRC8D, LRRC8E, MFSD12, SFXN1, SFXN2, SFXN3, SLC15A4, SLC16A10, SLC16A2, SLC17A6, SLC17A7, SLC17A8, SLC1A1, SLC1A2, SLC1A3, SLC1A4, SLC1A5,
SLC1A6, SLC1A7, SLC22A2, SLC25A12, SLC25A13, SLC25A15, SLC25A18, SLC25A2, SLC25A22, SLC25A26, SLC25A29, SLC25A38, SLC32A1, SLC36A1, SLC36A2, SLC36A4, SLC38A1, SLC38A10, SLC38A11, SLC38A3, SLC38A4, SLC38A5, SLC38A6, SLC38A7, SLC38A8,
SLC38A9, SLC43A1, SLC43A2, SLC47A1, SLC66A1, SLC7A10, SLC7A6, SLC7A7, SLC7A9, SLCO3A1, TSPO2, TTYH2, TTYH3, UCP2, VPS54

GO term: amino acid transport
The directed movement of amino acids, organic acids containing one or more amino substituents, into, out of or within a cell, or between cells, by means of some agent such as a transporter or pore.
Identifier: GO:0006865
Parent terms: is a transport
Child terms with annotated genes: amino acid transmembrane transport (91); acidic amino acid transport (28); basic amino acid transport (17); neutral amino acid transport (46); L-amino acid transport (70); gamma-aminobutyric acid transport (7); methionine transport (3); ornithine transport (6); tryptophan transport (7); hydroxyproline transport (1); D-amino acid transport (3); amino acid neurotransmitter reuptake (1)
